regulation of ATP-dependent activity (GO:0043462)
Homo sapiens, miEAA, GO Annotations indirect mature

microRNAs (175):
hsa-miR-624-5p, hsa-miR-4654, hsa-miR-4434, hsa-miR-654-5p, hsa-miR-6756-3p, hsa-miR-6769a-3p, hsa-miR-1234-3p, hsa-miR-4476, hsa-miR-4731-3p, hsa-miR-26b-5p, hsa-miR-4296, hsa-miR-363-3p, hsa-miR-6832-5p, hsa-miR-4265, hsa-miR-6858-5p, hsa-miR-122-5p, hsa-miR-544b, hsa-miR-1306-5p, hsa-miR-4784, hsa-miR-92b-3p, hsa-miR-4467, hsa-miR-7151-3p, hsa-miR-5090, hsa-miR-497-5p, hsa-miR-4735-3p,
hsa-miR-6776-3p, hsa-miR-4795-3p, hsa-miR-3141, hsa-miR-518a-5p, hsa-miR-4298, hsa-miR-6851-5p, hsa-miR-345-5p, hsa-miR-3943, hsa-miR-137-3p, hsa-miR-3606-3p, hsa-miR-4760-5p, hsa-miR-3120-3p, hsa-miR-1207-5p, hsa-miR-4324, hsa-miR-3137, hsa-miR-1827, hsa-miR-6770-5p, hsa-miR-15a-5p, hsa-miR-513a-3p, hsa-miR-331-3p, hsa-miR-639, hsa-miR-548g-3p, hsa-miR-6835-3p, hsa-miR-6775-5p, hsa-miR-4689,
hsa-miR-6836-5p, hsa-miR-541-3p, hsa-miR-6887-3p, hsa-miR-4285, hsa-miR-6127, hsa-miR-4796-3p, hsa-miR-1225-3p, hsa-miR-6769a-5p, hsa-miR-660-3p, hsa-miR-4707-3p, hsa-miR-5703, hsa-miR-193b-3p, hsa-miR-3659, hsa-miR-4508, hsa-miR-450b-5p, hsa-miR-6721-5p, hsa-miR-8061, hsa-miR-18a-5p, hsa-miR-6834-5p, hsa-miR-16-5p, hsa-miR-6759-5p, hsa-miR-4690-3p, hsa-miR-6746-3p, hsa-miR-126-5p, hsa-miR-3908,
hsa-miR-4322, hsa-miR-6869-5p, hsa-miR-3928-3p, hsa-miR-486-3p, hsa-miR-6832-3p, hsa-miR-6838-5p, hsa-miR-335-5p, hsa-miR-150-5p, hsa-miR-1302, hsa-miR-520g-3p, hsa-miR-4510, hsa-miR-1200, hsa-miR-93-5p, hsa-miR-6504-3p, hsa-miR-3915, hsa-miR-548c-3p, hsa-miR-6165, hsa-miR-7107-5p, hsa-miR-6778-5p, hsa-miR-1233-5p, hsa-miR-92a-3p, hsa-miR-520h, hsa-miR-8072, hsa-miR-548ba, hsa-miR-4516,
hsa-miR-424-5p, hsa-miR-32-5p, hsa-miR-18b-5p, hsa-miR-4433b-5p, hsa-miR-15b-5p, hsa-miR-4801, hsa-miR-5685, hsa-miR-4767, hsa-miR-6831-3p, hsa-miR-6796-5p, hsa-miR-6720-3p, hsa-miR-7977, hsa-miR-513c-3p, hsa-miR-6132, hsa-miR-330-3p, hsa-miR-4769-5p, hsa-miR-4749-3p, hsa-miR-3152-3p, hsa-miR-6078, hsa-miR-527, hsa-miR-6875-5p, hsa-miR-7-1-3p, hsa-miR-7515, hsa-miR-6878-5p, hsa-miR-5089-5p,
hsa-miR-367-3p, hsa-miR-6130, hsa-miR-186-5p, hsa-miR-6829-3p, hsa-miR-3127-3p, hsa-miR-4652-3p, hsa-miR-4763-3p, hsa-miR-6769b-5p, hsa-miR-548ag, hsa-miR-6730-3p, hsa-miR-4743-3p, hsa-miR-3686, hsa-miR-3665, hsa-miR-4648, hsa-miR-4646-3p, hsa-miR-376a-5p, hsa-miR-3126-5p, hsa-miR-3150b-3p, hsa-miR-18a-3p, hsa-miR-125a-3p, hsa-miR-8066, hsa-miR-570-5p, hsa-miR-7-2-3p, hsa-miR-6133, hsa-miR-1180-3p,
hsa-miR-4438, hsa-miR-6791-3p, hsa-miR-3689d, hsa-miR-1470, hsa-miR-6129, hsa-miR-6727-5p, hsa-miR-143-5p, hsa-miR-4710, hsa-miR-195-5p, hsa-miR-548ai, hsa-miR-3944-5p, hsa-miR-7854-3p, hsa-miR-20b-3p, hsa-miR-25-3p, hsa-miR-1-3p, hsa-miR-6876-5p, hsa-miR-4732-5p, hsa-miR-615-3p, hsa-miR-4772-3p, hsa-miR-6789-3p, hsa-miR-5589-3p, hsa-miR-548aw, hsa-miR-6760-5p, hsa-miR-3960, hsa-miR-3154
